microRNA set: Metabolism of fat-soluble vitamins
Species: Homo sapiens
Database: miEAA, miRPathDB Reactome mature

microRNAs (4):
hsa-miR-190a-5p hsa-miR-325 hsa-miR-548b-3p hsa-miR-628-3p
